regulation of modification of postsynaptic structure
Homo sapiens, SynGO

GO term: GO:0099159

Annotated genes (9):
- CAMKV (CaM kinase like vesicle associated): PMID 27796283 (intacttissue, cultneuron, confocal, patchclamp, field, rnai, antibody)
- CDC42 (cell division cycle 42): PMID 21423166 (cultneuron, 2photon, rnai)
- CHMP2B (charged multivesicular body protein 2B): PMID 25698751 (intacttissue, confocal, patchclamp, rnai, overexpression)
- EGLN1 (egl-9 family hypoxia inducible factor 1): PMID 26972007 (intacttissue, cultneuron, confocal, wb, generic, knockout, rnai, antibody)
- GSK3B (glycogen synthase kinase 3 beta): PMID 23864697 (intacttissue, cultneuron, confocal, patchclamp, rnai, overexpression)
- MYO5B (myosin VB): PMID 18984164 (cultneuron, confocal, rnai)
- NF1 (neurofibromin 1): PMID 24431436 (intacttissue, 2photon, patchclamp, fret, overexpression, antagonist)
- RHOA (ras homolog family member A): PMID 21423166 (intacttissue, 2photon, overexpression)
- RHOB (ras homolog family member B): PMID 20203211 (cultneuron, confocal, field, knockout)
